NR1H2 (nuclear receptor subfamily 1 group H member 2)
Homo sapiens, ChEA3 tissue library, brain

Content: genes co-expressed with the factor in samples of this tissue

Co-expressed genes (300):
CSRP1 SHISA4 IGSF8 PLEKHB1 WBP2 BSG DPP7 ABHD8 PTGDS TSC22D4 APLP1 PNPLA6 FKBP8 MAP1LC3A NAPA CTSF HSPB8 GAS2L1 ATP6V0E2 MGLL PAQR6 APOD CTSD SUN2 TMEM151A
ITM2C TNFSF12 MAG NDRG2 GPRC5B SLC22A17 CLPTM1 TUBB4A AGT MLF2 YPEL3 KLC2 CRYAB TMEM59L NHERF2 GRINA BIN1 ABTB1 GUK1 SIRT2 SPRYD3 LGI3 FAIM2 SNCB ROGDI
SEPTIN4 ADORA1 AIFM3 CEND1 GRK2 ALDOC RGCC ITPK1 MAP6D1 EFHD1 NCDN FAM107A ZER1 HHATL CDC42EP1 DBNDD2 SELENOW ACO2 NDRG1 GSN KCNAB2 PCSK1N PPP2R5B APBB1 NBL1
FBXO2 CAMTA2 RP11-295K3.1 ALDOA RUSC2 TUBA4A BOK CST3 KIFC2 FXYD1 ABCA2 TLE5 RAB3A HSPA2 DGKZ TOM1L2 AJM1 PIP5K1C RHBDL1 DMTN HAPLN2 FA2H CMTM5 AP2M1 MAPK8IP1
ADAP1 PTPA SEPTIN5 PRKAR1B CNP TOLLIP PRRT1 TNS2 KLHDC3 FAM163B RASD1 QDPR ATP6AP1 MT-ND4L CLIP3 PHYHIP GIT1 CHRM1 CALY LYNX1 RUNDC3A ST6GALNAC6 JPH3 HCN2 TMCC2
MINK1 SIRPA NR1D1 HR HPCAL1 IPO13 KNDC1 PACSIN1 SCN1B PRDX5 SEMA3B IRF2BP1 LDHD TPP1 SNPH ASPNAT PRKCZ PLXNB3 PANX2 MAPRE3 TNK2 PFKP MAPK8IP3 ASPHD1 TP53INP2
AGAP3 S100B RNASE1 CPLX1 LHPP PADI2 SNTA1 BTBD2 IQSEC3 DNAJB2 PLEKHM2 LMTK1 MAP4 CARMIL2 RHBDD2 EEF1A2 INF2 TMBIM1 RHOB GDI1 UNC5A VSIR CDK18 NFIX HDAC11
MAP3K10 PRKCG FBXL16 CBX7 ZCCHC24 SYNPO KLK6 ABHD12 LY6E SSH3 SLC25A23 CAMK2B RUSF1 THY1 ARHGAP23 RPS6KA4 SH3GLB2 TMEM130 FLOT1 TBC1D17 CAPNS1 CLTB RP5-1187M17.10 PPP1R1B THRA
CARNS1 NRSN2 FAAH PPP1R12C KCNH3 MAPK3 ARHGEF4 NEURL1 TTYH2 CEP170B GALNT9 SYN1 NFIC TGFBR3L MAL MTSS2 HTRA1 RAMP1 GJC2 SLC17A7 SYNGR1 HLA-E RNF208 ATP13A2 SEPTIN8
AC007325.2 ARHGDIG TPPP ITPKA TESK1 FBXW5 GJB1 PSD PINK1 CLEC2L GNG7 GPR162 ZBTB47 SPATA20 SCAMP5 ATP1A1 PSAP GPR37L1 SCAF1 ZNF358 ARRDC2 CLIP2 CLSTN1 EVI5L PPP1R14A
GABRD FBXO41 FBXO44 MYRF CA11 SLC8A2 BRSK1 TPCN1 SOX10 APOE BHLHE40 MAFK ITPKB IQSEC2 KCNJ9 ACTR1B PPP1R9B MT-ND2 HAPLN4 RAB11FIP5 TICAM1 CPLX2 ENTPD6 NDUFV1 KCNF1
RTL8C MEF2D RASD2 STX1B NUCB1 MOG PDIA2 ZBTB4 DYSF CNTNAP1 JADE2 SLC6A17 EGFL7 HDAC5 MAPK8IP2 CDH22 ADGRB2 CABP1 ATP6V1G2 PNMA8B B4GAT1 NSMF JPH4 PDZD4 ADAM11
